WASL
Homo sapiens, Harmonizome dataset Pathway Commons Protein-Protein Interactions

Wiskott-Aldrich syndrome-like. This gene encodes a member of the Wiskott-Aldrich syndrome (WAS) protein family. Wiskott-Aldrich syndrome proteins share similar domain structure, and associate with a variety of signaling molecules to alter the actin cytoskeleton. The encoded protein is highly expressed in neural tissues, and interacts with several proteins involved in cytoskeletal organization, including cell division control protein 42 (CDC42) and the actin-related protein-2/3 (ARP2/3) complex. The encoded protein may be involved in the formation of long actin microspikes, and in neurite extension. [provided by RefSeq, Jul 2013] (NCBI Entrez Gene Database, 8976)

Link: http://www.ncbi.nlm.nih.gov/gene/8976
Set type: interacting protein
Association: protein-protein associations from low-throughput or high-throughput protein-protein interaction data
Measurement: association by data aggregation

Genes (653):
PIK3C2G, SPTBN1, SNX1, HNF4A, PIN1, SMC3, EIF2B3, DYNC1H1, PTPN1, EXOC1, SNPH, VPS25, CTTN, RAPGEF4, SHC1, CACYBP, GIGYF2, RAB9A, RHEB, DCTN2, DNM1, ANXA9, WIPF1, BAZ1A, COPE,
ANXA4, CISD2, INPP5J, NRBP1, STXBP2, ACTB, KIF5B, SYNJ2BP, DVL3, PPM1B, NCK1, EPHA2, MAP2K3, USP9X, RAB6A, MTOR, ARPC1B, KIFC1, GAB2, MAP4K5, GDI2, SYK, ARPC4, VAV2, CFL1,
EXOC5, SMAD4, BCAP29, STX4, UNC93B1, RAB23, TAP1, EIF2D, PHB2, SLC25A6, STAM, RAB5A, VAMP8, AIDA, GOLIM4, DIAPH1, GSN, MCM2, COPZ1, AP1G1, PDS5A, MYC, RAB18, SEPTIN14, PACSIN3,
MYH9, ARHGEF10L, STARD10, SMAD2, PLEK2, ATP6V0D1, ATG7, PTP4A1, SLC25A33, KIF20B, SH3GL3, ATM, DGKQ, MAPK3, VPS16, MAP4K3, BCCIP, NCKIPSD, ARHGAP20, EEF1D, ARHGAP12, MAPKAPK3, PLA2G4B, ATP6V1H, SLC30A9,
CDIPT, COPB1, CDC42BPB, PLEKHA5, SOS2, RACK1, RHOT1, WDR44, CTNND1, KHDRBS1, SH3KBP1, VAPA, ACAP2, HOOK1, LCK, RMND1, BLOC1S6, DYNC1LI2, YWHAQ, RNF8, AHNAK, RTN3, LAMP1, TRIM28, RAB43,
NIBAN2, CBL, SEC61A1, TOM1, ZNF395, ATP6V1D, MAPK8IP3, PTPN18, TAGLN2, GIT1, TTYH2, GSK3B, AKT1S1, SMC2, EHD4, ZW10, TRIM24, MAD2L1, EXOC8, CDK5, XPO7, FRS2, NUDC, RHOQ, PLEKHH1,
ELAVL1, LGR5, RAB2A, TRIP10, PFN1, CKAP5, SLC25A5, GNA11, FGD4, DNMBP, PPP2CA, TLN2, SORBS3, EVL, PIK3CG, ZWILCH, VPS29, DNM2, ANXA6, FCHSD2, INPP5K, ACOT11, SNX12, BIN1, TRAPPC4,
COG4, COPB2, GAA, DCTN3, TMED10, YWHAB, LRCH4, GNAI2, ARPC2, VPS51, FRMPD3, STAMBPL1, TJP1, NUP50, SNF8, IRS4, VAMP3, GRIPAP1, IQGAP3, PRAF2, EIF2B4, SCAMP3, CADPS2, SEPTIN8, EP300,
KIRREL1, RBBP6, FAU, HSP90AB1, APBB1, PLA2G4A, ARCN1, STX16, RAB1A, ITGA2, BAIAP2, BCAP31, SPECC1L, PLS1, PLEKHA2, AGK, EXOC4, BTK, USE1, GOLPH3, ACTC1, WASHC2A, ITCH, TRRAP, STXBP3,
PSEN1, ADAM10, SLAIN2, SEC31A, SPINDOC, STX3, CHMP1A, ELMO2, ARPC3, ZWINT, GOSR2, PACSIN1, TSG101, PIP5K1C, ITSN2, YWHAH, ENAH, XPO4, EPS8L2, LMO7, CDK1, CPNE1, TFRC, BCR, ATP6V1C1,
ITSN1, WDR77, PPP4R3A, SNX13, IRS2, PLEKHG3, PLCG1, JAK1, PIK3CD, PTPRJ, EPS8L3, DNM3, CHMP5, IST1, LSM1, ATP6V1C2, CHD4, HACD3, PITPNB, COG3, INPPL1, VPS4B, SCARB2, EXOC7, RALB,
SEPTIN11, PPP1CA, SCAMP1, USH1C, ROBO4, STX5, APP, SGK3, WIPF3, GOPC, RABEP1, GNAI3, SNX2, ARHGAP8, PFN3, RAP1GDS1, IPO5, MAPK7, TJP2, PPM1A, ACTR3, DYNC1I2, ANXA7, RAB14, SIRPA,
SCFD1, CHMP1B, ARPC5, GBF1, PIK3R2, ANXA5, VASP, EPB41L2, SH2D5, RAC1, MARK2, NSF, FLNB, CDK4, SH3PXD2B, STOML2, ERLIN1, ANKRD11, HP, CALR, PTPN11, PRKAG1, RANGAP1, CASK, DVL1,
CANX, GPRC5A, PLIN3, SEPTIN7, RAB8A, HSP90AA1, PIK3CB, DGKK, ECSIT, SFT2D3, PIK3R3, CAB39, TPX2, PRKDC, TEC, PKN2, SEPTIN9, NISCH, TXLNG, ATP6V1G1, SLC25A13, GRB2, VPS35, RRAS2, WWP1,
NRAS, ERBB2, AP2A1, PGAM5, ANXA1, ANXA11, NCAPG, DOCK1, ERGIC3, CLTC, HUNK, PIK3R1, ERRFI1, RADIL, RAB10, PIK3R5, VIPR1, DOCK5, RAP1A, RAN, RAC2, VPS18, OSBPL10, SEC22B, RABL3,
TXLNA, HGS, ERLIN2, RSU1, CSK, GLYR1, RAB33B, DOCK4, PLEKHA7, SEPTIN10, TNNT3, RABAC1, RACGAP1, WIPF2, SMC4, SNX9, TAP2, ABR, RHOT2, ARF1, DST, SCP2, SOS1, SNX5, SMC1A,
SCAMP2, RAB13, PIK3CA, DOCK6, PPP1CC, SNX4, IRS1, VTA1, UHRF1, EXOC6, CSNK1A1, STAMBP, RAB11B, STX12, ATP6V1B2, ASAP1, PSTPIP1, RASL11A, SH3PXD2A, MAPK14, MAPK1, PIP5K1B, ULK3, TNFAIP8, URGCP,
VPS33A, MVP, RBX1, PTEN, PIP4K2B, PPP1CB, VAMP7, SHB, CIB1, ODR4, ASPSCR1, IQGAP1, HTT, PIK3C2B, PTPN2, UCHL3, PFN2, ZFYVE1, CD2AP, HSPA1B, VPS28, IPCEF1, XPOT, EIF2B2, CDC42,
FLOT1, VPS37B, AP3D1, VPS33B, SYNE2, PRPF40A, PACSIN2, MAPK8, MOSPD2, ABI1, CHP1, TRAPPC3, ATG5, WASF2, ARL2, YWHAE, BAZ1B, PRKAB1, EXOC2, KLC1, VTI1A, CENPV, TM9SF1, GNAI1, MYO7B,
SNAP23, PPP1R9B, CNPY3, ATP6V1E1, MAP2K4, TLN1, PTPN12, PLEC, SNX18, CDC5L, CHD3, MAPRE1, RHOA, SYNJ1, EXOC3, YWHAZ, STAT1, MYOF, SEC61B, PRKCD, SKP1, SNX3, LGMN, PTK2, GAREM1,
AGER, VAV3, CCND1, VPS26A, STEAP3, ACTA1, ARPC1A, EIF2B5, VPS36, DVL2, SEC23A, STAG1, CSNK2A2, PIP4K2A, RIF1, SEPTIN2, PSTPIP2, ARL6IP1, GOSR1, RAB17, AP2B1, TAB1, ARL1, WAS, CNN2,
INPP5D, KIF2A, GAB1, CPNE3, NSMCE3, RABL6, VIPAS39, DIDO1, EGFR, USP8, FNBP1, RAP2B, SAR1A, RAB21, EIF2B1, ITGB1BP2, TAF1, RPS6KA5, ANXA3, ZFPL1, ELMO3, COPG1, ACTR2, RAB3GAP1, ARAP1,
VAC14, ACTA2, ACTG1, ARPC5L, ACTN4, CBLB, COMMD3, WASF1, PDS5B, PRKAR2A, ARL8A, GAREM2, YWHAG, DUSP3, KIF4A, CRK, ABL1, KIF1A, PPP5C, FNBP1L, BET1, PLEKHF2, PIK3AP1, STAT3, CHMP2A,
SACM1L, FGD6, EHD1, RAB35, AP1M2, WWOX, IQGAP2, PDCD6, RSF1, RHOU, PHB1, ARF4, ADRM1, PIK3R6, CYFIP2, CTNNB1, GNB1, VPS4A, CLTA, OSBP, HLA-C, EPS8, SNX14, KLC2, ILKAP,
LIN7C, GNAS, MYCBP, ATP6V1A, TBC1D4, STX17, RINT1, ATP6V0C, RAB19, BLOC1S5, NAPG, LRP10, SIGMAR1, KLC4, ZNF638, RANBP17, PITPNA, PPP1R7, RAB5C, SDF4, STARD5, ASAP2, RAB5B, EPS15L1, RIMS1,
CSRP1, CD44, ASAH1, ACTG2, HCFC1, RALA, PIK3C2A, ACTBL2, ANXA2, ERGIC1, TP53BP2, IGF2BP1, SRC, ARHGAP35, RANBP1, WDR6, SWAP70, PDCD6IP, STX18, NCKAP1, CCDC50, SEL1L, PDCD4, PIP5K1A, SCFD2,
RAB7A, BAIAP2L1, VAPB
